# identical protein binding

Organism: Dictyostelium discoideum
Source: Gene Ontology annotations
Aspect: molecular function
Evidence codes: IBA biological aspect of ancestor; IDA direct assay; IEA electronic annotation; IPI physical interaction; ISS sequence or structural similarity; TAS traceable author statement

Binding to an identical protein or proteins.

Genes annotated directly (47):
- acgA (adenylate cyclase): enables, IPI with acgA PMID:14718564
- adcB (C2 calcium-dependent membrane targeting domain-containing protein): enables, IPI with adcB PMID:30209138; IEA
- adcC (C2 calcium-dependent membrane targeting domain-containing protein): enables, IPI with adcC PMID:30209138; IEA
- agps (alkyl-dihydroxyacetonephosphate synthase): enables, IPI with UniProtKB:O96759 PMID:17562315
- cadA (calcium-dependent cell adhesion molecule-1): enables, IPI with cadA PMID:17057715
- casK (CK2 family protein kinase): enables, IPI with casK PMID:1488055
- comA (actin binding protein): enables, IPI with comA PMID:8635456
- csaA (cell adhesion molecule): enables, IPI with csaA PMID:8660574
- ctps (CTP synthase): enables, IBA
- ctxA (actin binding protein): enables, IPI with ctxA PMID:15014435; IPI with ctxA PMID:8752217
- DDB_G0271812 (hypothetical protein): enables, IDA PMID:37010470
- DDB_G0274805 (SH3 domain-containing protein): enables, IPI with DDB_G0274805 PMID:24463811
- DDB_G0284091 (hypothetical protein): enables, TAS PMID:10620373
- DDB_G0288569 (hypothetical protein): enables, IPI with DDB_G0288569 PMID:30061306
- DDB_G0292142 (centrosomal protein 39 kDa): enables, IPI with DDB_G0292142 PMID:28104305
- dhcA (cytoplasmic dynein heavy chain): enables, IPI with dhcA PMID:10336435
- dimA (hypothetical protein): enables, IPI with dimA PMID:16410410
- dimB (hypothetical protein): enables, IPI with dimB PMID:16410410
- dstA (signal transducer and activator of transcription family protein): enables, IPI with dstA PMID:15053873; IEA
- dstB (signal transducer and activator of transcription family protein): enables, IPI with dstB PMID:14701681; IEA
- dstC (signal transducer and activator of transcription family protein): enables, IPI with dstC PMID:11336701; IEA
- dymA (dynamin like protein): enables, IDA PMID:11823417
- eb1 (microtubule-associated protein EB1): enables, IPI with eb1 PMID:12134070
- fpaA (cytosolic glycoprotein FP21): enables, IDA PMID:24506136; IEA
- fpaB-1 (cytosolic glycoprotein FP21): enables, IDA PMID:24506136; IEA
- fpaB-2 (cytosolic glycoprotein FP21): enables, IDA PMID:24506136; IEA
- gapA (IQGAP-related protein): enables, IPI with gapA PMID:21085675
- glpD (glycogen phosphorylase 2): enables, IPI with glpD PMID:943392
- gnpda1 (glucosamine-6-phosphate deaminase): enables, IBA
- gpbB (hypothetical protein): enables, IPI with gpbB PMID:24930026
- hcpB (HP1-like protein): enables, IDA PMID:16524908
- hspc300 (component of SCAR regulatory complex): enables, IPI with hspc300 PMID:21701600
- kif1 (kinesin family member 1): enables, IPI with kif1 PMID:10545495
- kif3 (kinesin family member 3): enables, IPI with kif3 PMID:18160177
- mcfO (EF-hand domain-containing protein): enables, ISS
- mhcA (myosin II heavy chain): enables, IPI with mhcA PMID:15492777; IPI with mhcA PMID:2745547
- mhkA (Alpha kinase family protein): enables, IPI with mhkA PMID:16372899
- mhkB (Alpha kinase family protein): enables, IDA PMID:11106661
- pah (phenylalanine 4-monooxygenase): enables, IPI with pah PMID:23017206
- pefA (penta EF hand calcium binding protein): enables, IPI with pefA PMID:11927596
- prmt1 (protein arginine methyltransferase): enables, ISS
- qdpr (dihydropteridine reductase): enables, IPI with qdpr PMID:18997329
- rzpA (RING/leucine zipper protein): enables, IPI with rzpA PMID:9102307
- ssrp1 (FACT complex subunit SSRP1): enables, IPI with ssrp1 PMID:29764934
- sun1 (SUN domain-containing protein 1): enables, IPI with sun1 PMID:18266910
- tgrC1 (IPT/TIG domain-containing protein): enables, IPI with tgrC1 (part of cell-cell self recognition; part of sorocarp development) PMID:24490801
- thyB (calmodulin-binding protein): enables, IPI with thyB PMID:23351158

Further genes annotated to more specific terms (2):
- grpE (molecular chaperone)
- DDB_G0289993 (acyl-CoA oxidase)

Identifier: GO:0042802
Synonyms: isoform-specific homophilic binding
Parent terms: is a protein binding
Child terms with annotated genes: protein homodimerization activity (2)
